Organism: Rattus norvegicus
Source: miEAA, miRBase Seed family mature

microRNAs (1):
- rno-miR-485-5p

microRNA set: GAGGCUG
